anterior arcade cell
Caenorhabditis elegans, WormBase anatomy annotations

Interface between pharynx and hypodermis, form anterior part of the buccal cavity.

Identifier: WBbt:0005794
Parent terms: is a arcade cell
Child terms with annotated genes: arc ant DR (1); arc ant DL (1); arc ant V (527)

Genes expressed here (4):
- cdh-3 (Cadherin-3): WBPaper00002636 | enriched, WBPaper00061340; WBPaper00065841
- grl-14 (Ground-like domain-containing protein): WBPaper00028754 | enriched, WBPaper00065841
- inx-12 (Innexin-12): WBPaper00034741 | enriched, WBPaper00061340
- grl-26 (Ground-like domain-containing protein): WBPaper00028754 | enriched, WBPaper00065841

Genes expressed here: WBPaper00028754 (4):
grl-4, grd-5, wrt-10, grl-27

Genes expressed here: WBPaper00034741 (4):
inx-11, inx-3, inx-5, inx-9

Genes expressed here: enriched, WBPaper00061340 (275):
aaim-1, abu-14, aff-1, amx-2, appg-1, arrd-8, atn-1, B0218.5, B0554.1, bli-4, brp-1, C01C10.2, C05C9.1, C05E11.7, C06E4.2, C06E7.2, C06G4.6, C07A12.18, C09F5.1, C09G9.5, C18E9.7, C23H3.9, C32B5.18, C32D5.7, C34F6.1,
C35B1.5, C37C3.17, C45B11.6, C47E8.9, C48B4.11, C50B8.4, C54G4.4, cdc-25.4, cdh-5, ceh-27, cest-10, chs-2, cht-6, chtb-1, cky-1, clc-6, clec-54, clp-7, clp-9, cpg-19, cpn-1, crp-1, ctg-2, cutl-13, cyn-17,
cyp-33C8, D1046.4, D1054.9, D1086.18, D2030.12, D2096.6, dao-6, dhhc-9, dpf-1, dpf-6, dpsm-1, dsl-7, dtmk-1, dve-1, E01G6.1, egg-3, elo-6, ets-4, F01F1.15, F07C6.4, F09E10.6, F11E6.8, F13B6.1, F13H10.6, F14B4.1,
F14F9.5, F21F12.2, F22B7.9, F25B3.2, F25H5.7, F26F12.4, F28F9.3, F30H5.3, F31D4.8, F35D2.6, F37H8.6, F40E10.5, F40E3.6, F41H10.12, F44F1.4, F49E11.2, F52A8.3, F52E4.5, F52G3.5, F53A10.2, F56C9.8, F56D2.3, F57B1.6, F58D5.2, F58G1.7,
F59B1.8, F59D12.2, famk-1, fipr-2, fpn-1.1, frpr-8, gei-13, glb-27, gmeb-2, gna-2, gpx-3, gst-1, gst-5, gst-7, gsto-3, gtr-1, H01G02.1, hhat-2, hpo-30, htp-3, idpa-2, idpc-1, idpc-5, idpp-10, idpp-4,
idpp-5, idpp-7, idpp-8, itm-2, K01C8.2, K02G10.5, K03A11.6, K04G2.9, K08D12.8, K10D3.4, kin-1, kup-1, lat-2, lec-1, lec-4, lev-10, lfi-1, lgc-33, lgx-1, lin-29, lron-1, lron-10, M153.5, M176.5, M88.4,
mab-31, mam-7, marc-6, mec-8, mrp-6, nas-14, nas-15, nas-6, nep-1, nex-1, nhr-117, nhr-146, nhr-15, nhr-154, nhr-156, nhr-183, nhr-201, nhr-21, nhr-225, nhr-40, nhr-54, nhr-56, nhr-62, nmgp-1, npr-21,
npr-41, nspg-1, nssp-82, oac-29, ops-1, osta-2, pad-1, pdi-6, peb-1, phg-1, pitr-6, pqn-10, pqn-73, pqn-74, prdm-14, ptr-11, R03C1.1, R12A1.3, ras-1, rege-1, rfip-1, rga-5, rilp-1, sel-7, slt-1,
sox-2, spe-15, spp-11, spp-22, spp-7, sptl-1, sptl-2, srg-5, srh-89, srh-92, srp-1, srp-6, srv-8, sssh-1, str-173, str-18, str-19, str-262, strt-10, sulp-7, sup-1, syx-2, T01B6.1, T06A4.1, T09B4.4,
T10H10.2, T12E12.6, T20B5.2, T23G5.3, T24B8.4, T24C12.4, T24F1.7, T25E4.1, T27A8.2, T27E4.5, tre-5, trh-1, tsp-16, ttr-2, ugt-57, unc-94, viln-1, vit-1, VZK822L.2, W01C9.1, W01C9.2, W02F12.2, W04E12.9, W04G3.7, W06F12.2,
W08E12.2, wrk-1, wsp-1, Y12A6A.1, Y37D8A.16, Y41C4A.12, Y45F10A.7, Y49A3A.4, Y50D4A.10, Y55F3AM.21, Y59C2A.2, Y61A9LA.7, Y75B7AR.1, ZC328.3, ZC449.4, ZC449.5, ZK1010.8, ZK1128.7, ZK131.11, ZK402.3, ZK470.6, ZK662.2, ZK813.6, ZK836.3, ZK938.1

Genes expressed here: enriched, WBPaper00061340; WBPaper00065841 (23):
hil-7, elf-1, vap-2, F57F5.3, fkb-7, spi-1, T02B11.6, lgc-27, dec-7, ham-2, cutl-9, C01B10.11, igcm-3, rdy-2, nas-7, F45E4.5, ZK353.2, mam-1, pqn-35, hex-5, F57G12.2, srlf-1, inx-13

Genes expressed here: enriched, WBPaper00065841 (366):
mam-5, grl-12, col-154, spig-16, pitr-3, C25E10.8, M7.12, phlp-2, Y38H6A.5, Y48G8AL.12, rig-4, col-123, Y105E8A.13, Y57G7A.11, K09C8.7, nssp-6, ptr-15, cutl-29, F58E6.13, ZK84.1, col-34, grh-1, ins-20, Y37A1A.4, F28H7.8,
F09E10.1, dhs-16, dhs-4, best-24, ttr-30, lpr-1, F01D5.6, egl-5, R01E6.5, C18E9.9, Y45F10D.14, H10E21.4, mlt-8, dbd-5, F36H1.11, K11G9.5, C10C5.4, col-69, doxa-1, cyk-1, cuti-1, dbd-7, R102.11, wrt-6, spig-8,
best-1, col-111, eat-20, abcx-1, C34C12.7, col-186, clec-197, Y105C5B.5, ptr-4, C36B7.5, Y71G12B.25, Y54F10AM.6, F59F5.7, cutl-17, cpn-2, W09G12.10, lin-26, sqr-1, Y41D4B.14, C50A2.3, nhx-9, C07E3.10, cutl-8, gcp-2.2, spig-1,
F22B5.6, ttr-20, grl-18, F46C3.6, C30G12.10, cat-1, R08A2.5, col-174, C06A12.19, fbxb-65, fshr-1, Y62H9A.12, F46G11.2, F55A12.6, C11H1.9, T16G1.2, ptr-16, spig-14, col-68, cpg-22, dbd-8, rtkn-1, let-653, T19A5.3, ttr-32,
Y47D7A.11, ttr-59, W02F12.8, tyr-5, nas-13, abu-13, nep-18, B0507.9, pugs-11, T10H9.8, T06D8.10, ugt-49, W06A11.1, dpy-13, noah-2, col-105, F10D11.6, T21D12.12, K10G4.3, lpr-5, lgc-21, cutl-21, col-48, atf-2, C05D9.4,
blmp-1, H03E18.1, C06E7.4, F31D5.2, T13C2.2, lips-7, mlt-9, K03H9.3, C17G10.6, lpr-3, cutl-20, lpr-4, C01H6.4, nsy-4, let-4, F39D8.3, klp-6, ceh-43, R03H10.2, dbd-14, col-113, mab-7, rol-3, gmap-1, F56B3.2,
F54C1.6, grd-16, C26B9.3, acs-3, Y32G9B.1, T20F5.8, cpg-7, T17H7.7, C15F1.2, F18E9.4, linc-84, C33G8.2, alh-5, Y37A1A.3, R09H10.1, nhr-25, B0361.9, D1086.8, ser-7, B0222.5, cpg-23, hhat-1, col-97, F13D12.3, ptr-17,
C11H1.5, F32D8.7, plep-1, zipt-16, F47E1.2, dpy-31, Y53F4B.27, Y51H4A.24, gmap-3, ptr-20, F52F10.2, lin-42, paqr-3, dbd-15, igcm-1, ZK809.9, col-33, F43G6.4, spig-18, C18D11.1, chil-13, hpo-36, K02G10.15, W04G3.10, ptr-1,
cutl-28, C49H3.16, M03F4.6, ZK896.1, Y39B6A.9, F47E1.4, C10C5.3, F56D3.1, K12G11.6, Y57E12B.10, lin-46, dbd-17, ZK795.6, rap-3, slc-36.4, ceh-30, twk-1, col-61, K07A1.13, F32A5.4, K01A6.4, sqt-3, bus-24, lipl-6, suro-1,
gmap-2, abu-12, K02B12.6, sru-27, B0222.10, ptr-18, ram-5, rabs-5, C25F9.14, ceh-31, mam-8, dex-1, haly-1, lips-3, T05A7.1, Y4C6B.2, best-21, R03G8.3, nssp-41, Y46G5A.29, gpx-5, grd-12, Y106G6E.3, H14A12.5, F10E9.12,
Y73B6BL.44, B0393.5, M162.5, kcc-3, Y39C12A.2, che-14, spp-13, cutl-4, C40H1.9, kcnl-3, ptr-2, C34C12.6, mltn-13, sem-2, T04F3.1, txdc-12.1, bed-3, pah-1, mlt-3, C35A11.2, C05D12.1, C06G1.1, pept-2, F07C6.2, C52G5.2,
E04F6.8, F33D4.6, mua-3, C45G9.10, acn-1, M03E7.2, C07A9.12, R03G8.1, agmo-1, F33A8.7, ctsa-3.2, R09E10.13, C30G12.4, Y105C5A.8, T19B10.2, cnc-10, C08G9.2, ugt-31, K09H11.4, cutl-11, dhs-5, cyp-29A1, C09D4.1, C02F5.14, clhm-1,
daf-6, mab-3, col-109, qua-1, npr-25, K09H9.8, ptr-10, chst-1, F15B9.11, aagr-4, bas-1, F17H10.2, C51E3.6, C31C9.7, jud-4, abch-1, W07G4.8, mboa-1, nas-8, col-14, R05D3.9, pugs-4, R02E4.3, B0403.5, ttr-45,
clh-3, clec-160, ltd-1, C30F12.5, R05G9R.1, lips-9, R07E5.4, dbd-9, oac-46, F44E2.4, bli-3, sqt-2, cdd-1, irld-6, lon-8, hrg-14, C25E10.10, K02E11.15, Y47D7A.9, srx-124, atf-8, ven-1, C16B8.2, col-89, C13B4.1,
Y48G1BR.1, lpr-6, F55B11.4, Y18H1A.9, dyf-4, clc-4, Y43C5A.3, ZK154.1, col-177, col-173, D1044.1, Y48G8AL.16, hmit-1.3, cutl-24, bus-10, F45D3.4

Further genes annotated to more specific terms (280):
H09G03.1, rhgf-2, K10C2.2, D2092.8, glam-2, ador-1, T25G12.11, acs-20, fbxa-4, ncx-3, spe-6, C15C6.1, cutl-10, plpr-1, nhr-23, abhd-14, srbc-1, cutl-5, R12C12.5, fkb-3, K01A2.5, C10F3.7, ndg-4, rsp-3, acl-11,
T14B4.5, nhr-141, K08E5.5, F16C3.1, F54E4.4, F19C7.2, glam-4, F32A5.8, F32B4.8, zig-4, dbl-1, nex-2, Y58A7A.2, nhr-263, F15A8.1, F14H12.3, mif-4, Y47D9A.1, C02G6.3, K04A8.20, ttr-33, nspg-4, K01A6.7, T10G3.8, F09A5.3,
F47D12.6, frpr-16, egl-13, ttc-39B, pha-4, ZC412.10, C46E10.8, gly-11, T21E12.5, perm-5, rom-2, R12E2.7, B0353.1, bus-18, acr-20, pdi-2, col-53, dbd-10, cpg-20, srxa-8, Y50E8A.1, egl-36, pie-1, C54D10.10, ZC504.1,
ZK185.4, F40G12.6, grl-2, T23B3.2, C03B1.6, tpst-1, npax-2, K06A1.2, lin-24, C32E12.1, ttll-15, D2024.4, cht-2, Y38H6C.16, nhr-116, ZC449.2, lips-10, C43F9.11, srlf-3, spig-13, lagr-1, ctg-1, srlf-15, C34B2.11, grl-16,
strm-1, best-20, idpc-3, F59B10.5, M153.3, K01A6.6, clc-8, Y37E11B.2, Y69A2AR.22, pugs-5, F46F5.16, F21A3.3, otpl-1, nas-32, C32B5.6, mig-39, F27D9.13, gly-3, C05G5.5, F42A8.1, H12I13.6, clp-1, pqn-67, lact-2, grl-1,
C09G9.3, grd-15, dre-1, dbd-16, sri-6, swip-10, glb-1, pqn-26, valv-1, R07B1.5, Y43F8B.14, T04G9.4, F49E10.4, F56C11.5, bcl-11, H12D21.10, fmo-4, nlp-48, Y22D7AL.9, F55D12.1, mdt-15, C17G1.5, zipt-13, pugs-2, R07B1.6,
marg-1, C29E4.15, exc-14, djr-1.2, F13D11.4, T06E4.5, magu-4, zig-3, tiam-1, Y37D8A.3, C34D4.10, clec-139, C34C6.3, F44F4.3, vem-1, idpc-6, nas-38, T08B1.4, K10B4.3, Y38A10A.2, cyp-33A1, oac-56, hsp-43, ifc-2, T01C8.2,
clec-266, F36A2.10, sym-2, Y22D7AL.6, srsx-18, B0302.5, F33G12.6, cutl-25, tag-250, zip-10, dpy-19, dep-1, cfh-1, F23B12.1, C32B5.7, F30F8.9, F38B6.4, efn-2, spig-9, R09A8.5, nssp-15, uig-1, col-146, oac-40, tftc-3,
str-135, F59E11.7, R10H1.1, acdh-6, C39E9.8, ttr-43, F55D12.2, nhr-60, fbxb-101, ptr-22, T10C6.10, clp-10, Y57A10A.24, T26C5.4, Y39B6A.30, gly-8, lntl-1, clc-5, nrfl-1, gly-6, F53C11.4, C34D1.4, gpa-8, F44A2.3, F20G2.3,
tag-290, F56D5.2, ttr-27, nlp-51, mam-6, C07H4.1, mstr-2, col-187, col-75, F01G10.9, Y43D4A.5, cdh-8, gtnt-51, ins-11, T20F5.4, plst-1, ced-13, txt-18, vab-9, T08G2.2, adt-2, F01G10.10, smex-2, R09D1.13, F56H9.6,
cutl-16, srh-203, cutl-3, Y65B4BL.6, cutl-27, ztf-30, T10B5.10, R05A10.4, C14B9.3, F58E6.11, M60.6, ZC434.9, F28E10.5, cwp-5, gpa-9, T04C12.8, F41F3.3, srlf-27, F35A5.5, F59E11.2, T10C6.7, spig-17, ZK688.1, C34B2.9, mam-4,
pph-1, R05A10.2, cutl-22, pugs-7, ppw-1
